Organism: Mus musculus
Source: miEAA, GO Annotations indirect mature

microRNAs (22):
mmu-let-7b-5p mmu-miR-1264-3p mmu-miR-136-5p mmu-miR-145a-5p mmu-miR-149-5p mmu-miR-17-5p mmu-miR-181a-5p mmu-miR-19b-3p mmu-miR-210-3p mmu-miR-24-3p mmu-miR-30a-5p mmu-miR-324-3p mmu-miR-329-3p mmu-miR-340-5p mmu-miR-342-3p mmu-miR-362-3p mmu-miR-377-3p mmu-miR-466i-3p mmu-miR-503-5p mmu-miR-541-5p mmu-miR-7b-5p mmu-miR-98-5p

microRNA set: cardiac fibroblast cell development (GO:0060936)
